Organism: Mus musculus
Source: Gene Ontology annotations
Aspect: biological process
Evidence codes: IDA direct assay; IMP mutant phenotype

Genes annotated directly (2):
- Slc18a2 (solute carrier family 18 (vesicular monoamine), member 2): involved in, IMP PMID:10618388
- Cd300a (CD300A molecule): acts upstream of or within, IDA (occurs in mast cell) PMID:12874256

GO term: serotonin secretion by mast cell
The regulated release of serotonin by a mast cell or group of mast cells.
Identifier: GO:0002552
Parent terms: is a serotonin secretion involved in inflammatory response; is a establishment of localization in cell; is a exocytic process; part of mast cell degranulation
